Set: Biotin carboxylase complex
Species: Homo sapiens
Database: Enrichr library Jensen COMPARTMENTS
Set type: proteins located in a subcellular compartment
Resource: http://compartments.jensenlab.org/

Genes (11):
YME1L1, GAPDH, SDHB, PCCB, SDHA, MCCC1, ACACB, CLYBL, ACACA, PNLIP, BCL2A1
